# early endosome to Golgi transport

Organism: Sus scrofa
Source: Gene Ontology annotations
Aspect: biological process
Evidence codes: IBA biological aspect of ancestor; IEA electronic annotation

The directed movement of substances from early endosomes to the Golgi.

Genes annotated directly (1):
- SNX8 (sorting nexin 8): involved in, IBA; IEA

Genes annotated directly: involved in, IBA (4):
TRAPPC10, TRAPPC2, TRAPPC2L, TRAPPC9

Genes annotated directly: involved in, IEA (4):
- RAB14 (RAB14, member RAS oncogene family)
- RBSN (rabenosyn, RAB effector)
- SNX1 (sorting nexin 1)
- STX5 (syntaxin 5)

Identifier: GO:0034498
Synonyms: PGE to Golgi transport; post-Golgi endosome to Golgi transport
Parent terms: is a retrograde transport, endosome to Golgi; is a Golgi vesicle transport
